benzoyl-CoA metabolic process
Canis lupus familiaris, Gene Ontology annotations

The chemical reactions and pathways involving benzoyl-CoA.

Identifier: GO:1901787
Synonyms: benzoyl-CoA metabolism
Parent terms: is a acyl-CoA metabolic process
Aspect: biological process
Evidence codes: IEA electronic annotation

Genes annotated directly (1):
- GLYAT (glycine-N-acyltransferase): involved in, IEA
